Gene set: inner medullary collecting duct
Species: Homo sapiens
Database: Harmonizome dataset TISSUES Text-mining Tissue Protein Expression Evidence Scores
Set type: tissue
Association: protein-tissue associations from automated text-mining of biomedical literature
Measurement: association by text-mining

Genes (235):
AQP2 SLC14A2 NPPA DNAH8 AVP AQP3 SLC14A1 RHCG AVPR2 CLCNKA RHBG EDN1 LRRC47 NFAT5 SCNN1A AQP4 ATP6AP2 EDNRA IFT56 TALDO1 AKR1B1 MPDZ SCNN1B P2RY2 PKD2
RGL3 ANKS6 AQP6 ATP11A STX7 NPHP3 CA2 CYS1 NSF SYT8 KNG1 PKD1 SLC9A5 RHCE CLCA4 SLC4A7 ADCY2 MEGF9 SORD CFTR SGK1 CLCA2 EDN3 BICC1 VIPAS39
VAMP2 SLC26A4 STXBP2 SLC4A2 PKHD1 SNAPIN RHD EDNRB VAMP3 CLCA1 NEK8 ATP4A SAFB2 SLC4A4 MAPK9 AQP1 FCGRT SDCCAG8 GUCY2C NPR1 NEK9 GDPD5 KLF12 NPHP1 SUCNR1
NPPC STX4 SLC9A2 SLC9A9 ECE1 GPAT2 CEP290 NAPA AKAP11 FXYD4 SCNN1G EGR1 MC3R SLC9A6 CNTN1 CALM2 CALM3 CALM1 DNM1 ATP12A SLC12A1 CSNK1D VPS33B KCNJ1 HSPA4L
NPR3 NOS1 OXTR DCPS CARS1 PRKCG ADRA2B REN PKP4 MLLT6 RNASEH2A PURB AGTRAP DOT1L NUCLEOLIN GRK4 ARPC3 DNM3 MET MYO9B PTH SLC9A1 CLDN4 PDE5A NUP88
SLC4A8 HSD11B2 KIF3B NOS3 PNPLA6 FXYD2 SLC9A3 ATP6V1B1 CREB1 MMUT HSPA4 AKAP13 SLC5A3 MAL2 GRIN3B GPC4 NPTXR SLC4A11 ATF2 TPCN1 STX1A MAPRE1 BDKRB2 RHAG SLC12A2
CA4 BSND PTGS1 GPR4 ATP1B1 BMP7 PLS3 PTPRA GNA15 NR1H2 HOXD3 GNA11 PKD2L1 ADRA2A PTGER3 TGFB1 ADM ANXA2 MAP4K4 DDIT3 CHKA ENPP3 INVS NLE1 SLC4A1
RPGRIP1L NT5C1A BORA JUN PTGER4 UTS2 NR3C1 ABCC5 EGFR TPRG1L MANF MAPK11 SHB PPARD EPHA1 KL MAP3K7 PTPRF COA8 NR3C2 DNM2 BLVRA CRNN KCNA6 GADD45A
ILK RAB11A CDH1 RNPEP CHD4 RGMB SLC6A7 EPHA5 SNAP25 MMP10 STX3 ACTB NFATC3 AKAP1 S100A4 MC5R RXFP1 ITGA1 CELSR3 RBSN HOXB7 PGD CLCN3 MARK3 BSN
S100A6 ARHGEF12 GOLPH3 CLDN3 ITPR3 CCN2 MAPK14 ITPR1 CTTN SMO
